# muscle atrophy

Organism: Macaca mulatta
Source: Gene Ontology annotations
Aspect: biological process
Evidence codes: IEA electronic annotation

A process, occurring in the muscle, that is characterized by a decrease in protein content, fiber diameter, force production and fatigue resistance in response to different conditions such as starvation, aging and disuse.

Genes annotated directly (1):
- GATM (glycine amidinotransferase): involved in, IEA

Further genes annotated to more specific terms (4):
ACTN3, CFLAR, GSN, MYOG

Identifier: GO:0014889
Parent terms: is a muscle adaptation
Child terms with annotated genes: striated muscle atrophy (4)
